PCSK1
Homo sapiens, miEAA, NPInter mature

microRNAs (32):
hsa-miR-205-3p hsa-miR-4289 hsa-miR-543 hsa-miR-889-3p hsa-miR-377-3p hsa-miR-93-3p hsa-miR-513b-5p hsa-miR-600 hsa-miR-548v hsa-miR-2052 hsa-miR-548b-3p hsa-miR-298 hsa-miR-1324 hsa-miR-582-3p hsa-miR-222-3p hsa-miR-550a-3p hsa-miR-181b-5p hsa-miR-221-3p hsa-miR-924 hsa-miR-140-3p hsa-miR-200c-3p hsa-miR-187-3p hsa-miR-512-3p hsa-miR-4282 hsa-miR-3133
hsa-miR-668-3p hsa-miR-576-3p hsa-miR-3166 hsa-miR-589-3p hsa-miR-345-5p hsa-miR-1299 hsa-miR-181d-5p
